Organism: Rattus norvegicus
Source: Gene Ontology annotations
Aspect: molecular function
Evidence codes: IEA electronic annotation; ISO sequence orthology

Genes annotated directly (1):
- Sirt4 (sirtuin 4): enables, IEA; ISO

GO term: lipoamidase activity
Catalysis of the reaction: H2O + N(6)-[(R)-lipoyl]-L-lysyl-[lipoyl-carrier protein] = (R)-lipoate + L-lysyl-[lipoyl-carrier protein].
Identifier: GO:0061690
Synonyms: lipoyl-X-hydrolase
Parent terms: is a hydrolase activity, acting on carbon-nitrogen (but not peptide) bonds, in linear amides
